Transcription factor: ARGFX (arginine-fifty homeobox)
Species: Homo sapiens
Database: ChEA3 tissue library, lymphatic
Content: genes co-expressed with the factor in samples of this tissue

Co-expressed genes (300):
WDR31, ARGFXP1, RP11-494M8.1, RP3-486D24.1, RP3-375P9.2, MAPK9, RPS2P35, RPL7AP58, RP4-595K12.1, S1PR3, PLCD4, PTMAP3, BLCAP, RPS10P28, RP11-941H19.2, AC004129.9, GPX1P2, RP11-568J23.1, AC010904.1, DACT3, RP11-342F17.1, COA5, RPS6P22, RPL29P33, ADCY9,
KCNMB4, EEF1A1P33, RPS10P27, RPS26P54, RPS3AP52, FKRP, RP11-200A13.2, RP11-561B11.1, RP11-159H22.1, RP4-706A16.3, RPL29P7, RPL21P111, RPL13AP23, CTD-2033A16.2, TPT1P5, RPL23AP75, ATP5F1AP2, RPS3AP25, RPS4XP8, RPL9P18, UBA52P7, RP11-419M24.5, VDAC1P5, NPM1P31, RPS18P6,
RPS4XP2, RPL31P49, RP11-534L20.4, RP11-8J23.1, PLEKHJ1, RPS2P4, RPL4P2, EEF1A1P22, RPL35AP35, RPL7P10, RP11-462L8.2, RPL21P1, RPL19P21, RPL7P44, RP11-416L21.1, GAPDHP25, EIF4BP3, RPS11P7, EEF1A1P17, RP11-392P7.1, EEF1A1P13, AC093698.1, RPL7AP34, AC074121.4, RPL14P3,
SETSIP, RP11-84H6.1, EEF1A1P4, EEF1A1P11, SLC4A8, ADAM5, RP11-133K1.1, RPSAP19, CCT7P1, RPS3AP44, FABP5P2, RP11-501C14.9, AP000436.4, RPL17P41, XRCC6P4, CTNNA1P1, HNRNPA1P30, RP11-104D3.2, AC079834.1, RPL7P12, RPL12P6, TPM3P4, RP1-40G4P.1, EEF1A1P25, CTD-2161E19.1,
RPSAP29, RPL12P17, RP11-7D5.2, EIF4A1P7, DDX19A, RP11-256K7.1, RPL12P35, RPL35AP33, RPS18P12, ANXA2P2, RPL29P3, POLR3A, RPL23P2, RP11-297L17.6, AC003080.4, RPL21P134, RP11-175P19.2, ZNF75A, RPL23AP71, EEF1A1P24, RPSAP49, RP11-533F5.2, RPL10AP2, PGAM4, EEF1A1P8,
RPL12P32, RP11-685B14.1, RPL7P15, H4C16, NPM1P9, YBX1P6, RPSAP2, RPL7P26, RP11-146N23.1, RPSAP15, KRT18P16, RPL13P, RP11-745A24.2, DSTNP4, TNPO1P3, AC009245.3, FDPSP1, RPL12P33, RPSAP61, SETP14, KRT8P44, RP11-536P16.5, GS1-44D20.1, ABCB10P4, RPS3P6,
MTRNR2L3, AC009414.1, RPL21P9, RP1-292B18.1, RPL3P9, RPS15AP12, CTD-2063L20.1, RP11-302I18.1, RPL7AP7, IPO8P1, RP11-516A11.1, KRT18P68, AC004692.5, XRCC6P2, RPSAP69, SEPHS1P4, RP11-522B15.1, RPL7P20, AF196972.4, DDB1, RP5-1106E3.1, EIF4BP6, RP11-592N21.1, RPS7P10, EEF1A1P12,
RPS4XP11, MRPS21P1, AACS, RPL7AP66, RBMXP1, KIAA0586, RPL7L1, AC006539.2, CTD-2090I13.3, AC093107.7, RP11-320A16.1, EEF1A1P29, RP11-752G15.4, RP11-14K2.1, GAPDHP38, RP11-778D9.4, NPM1P18, BTBD10P1, PSMC1P10, EEF1A1P6, EIF2S2P2, RPSAP8, RPS4XP6, EEF1A1P20, CTA-351J1.1,
RPS3AP26, HNRNPA1P65, SETP8, RPSAP4, RP11-193H5.2, RPL13AP20, RPL30P14, CTD-2026G22.1, RPL5P3, RP11-14C10.2, RPL35P1, RP11-956J14.2, RPL10AP5, CTD-2319I12.3, AC073109.2, RP11-53I6.1, MYL6P5, VDAC1P7, RPL15P20, EXOC5P1, ST13P5, RP11-3K16.1, RPL21P11, RP11-561O4.1, ST13P4,
RPSAP76, ATP5F1AP3, RBM17P3, RPL7P48, RPL21P108, RPL12P13, YBX1P2, RP11-134K13.2, HMGB1P13, HSPA8P1, EEF1A1P19, EEF1A1P42, HNRNPCL4, RP11-50D9.1, RP5-878I13.1, RPL21P126, KDR, AC009961.2, RP11-113A11.1, RPL13AP3, RPSAP47, GAPDHP46, PHB1P11, AC019178.2, RP11-140L24.4,
RP11-23F23.3, CYCSP45, GLTPP1, RP11-761B3.1, EIF3LP2, RPS26P56, HECW2, ARHGAP18, RPL7P33, RP11-314A20.1, RP4-614C10.3, RPL23AP57, EIF3CL, HSPA8P11, EIF3LP1, RPL12P14, RPL5P27, RNASEH1P1, RP11-420J11.1, RP11-6K23.1, HNRNPA1P71, CCT7P2, TUBAP1, GAPDHP60, RP11-235G24.2,
LDHAP5, AK6P1, AC002069.5, RPL23AP74, NPM1P46, RP1-258N20.3, TWF1P1, RPL3P3, RPS4XP1, RPS24P16, RP11-430H12.2, KMT5AP1, RPL21P18, CH17-296N19.1, HMGB1P26, FAT4, EEF1A1P28, HNRNPA1P18, KRT18P14, GGA1, RP11-343H5.4, TNPO1, AC073900.4, EEF1A1P38, RPSAP5
